Organism: Danio rerio
Source: Alliance of Genome Resources disease annotations
Evidence codes: IEA electronic annotation

Associated genes (1):
- hoxd13a (homeobox D13a): implicated via orthology, IEA based on HOXD13 (Hsa)

Disease: syndactyly type 5
A syndactyly characterized by postaxial syndactyly of the hands and feet associated with metacarpal and metatarsal fusion typically affecting the 4th and 5th or the 3rd and 4th digits that has material basis in heterozygous mutation in the HOXD13 gene on chromosome 2q31.1.
Identifier: DOID:0111819
Synonyms: SDTY5; syndactyly type V; syndactyly with associated metacarpal and metatarsal fusion; syndactyly with metacarpal and metatarsal fusion
Parent terms: is a autosomal dominant disease; is a syndactyly
